hsa00561 Glycerolipid metabolism
Homo sapiens, miEAA, miRWalk Pathways mature

microRNAs (55):
- hsa-miR-375-3p
- hsa-miR-34a-5p
- hsa-miR-27a-3p
- hsa-miR-335-5p
- hsa-miR-30a-5p
- hsa-miR-138-5p
- hsa-miR-100-5p
- hsa-let-7b-5p
- hsa-miR-155-5p
- hsa-miR-423-5p
- hsa-miR-7-5p
- hsa-miR-132-3p
- hsa-miR-125b-5p
- hsa-miR-92a-3p
- hsa-miR-877-5p
- hsa-miR-26b-5p
- hsa-miR-148b-3p
- hsa-miR-615-3p
- hsa-let-7a-5p
- hsa-miR-21-5p
- hsa-miR-130b-5p
- hsa-miR-124-3p
- hsa-miR-331-3p
- hsa-miR-1260b
- hsa-miR-18a-3p
- hsa-miR-99b-5p
- hsa-miR-497-5p
- hsa-miR-940
- hsa-miR-328-3p
- hsa-miR-484
- hsa-miR-378a-3p
- hsa-miR-215-5p
- hsa-miR-149-5p
- hsa-miR-24-3p
- hsa-miR-128-3p
- hsa-miR-186-5p
- hsa-miR-342-5p
- hsa-miR-193b-3p
- hsa-miR-30c-5p
- hsa-let-7f-5p
- hsa-miR-98-5p
- hsa-miR-9-5p
- hsa-miR-10b-5p
- hsa-miR-1226-3p
- hsa-miR-1-3p
- hsa-miR-101-3p
- hsa-miR-769-5p
- hsa-miR-183-5p
- hsa-miR-744-5p
- hsa-miR-181a-5p
- hsa-miR-29a-3p
- hsa-miR-192-5p
- hsa-miR-877-3p
- hsa-miR-106b-5p
- hsa-miR-16-5p
